thymic T cell selection (GO:0045061)
Mus musculus, miEAA, GO Annotations indirect mature

microRNAs (8):
- mmu-miR-466m-3p
- mmu-miR-466i-3p
- mmu-miR-1197-3p
- mmu-miR-329-3p
- mmu-miR-362-3p
- mmu-miR-466f-3p
- mmu-miR-1894-5p
- mmu-miR-466o-3p
